Disease: Malignant Pleural Effusions
Species: Homo sapiens
Database: Rat Genome Database disease ontology annotations
Description: Presence of fluid in the PLEURAL CAVITY as a complication of malignant disease. Malignant pleural effusions often contain actual malignant cells.
Identifier: DOID:9007871
Synonyms: malignant pleural effusion
Parent terms: is a Pleural Neoplasms; is a Pleural Effusion
Evidence codes: IEP expression pattern; ISO sequence orthology

Genes annotated directly (4):
- ADA (adenosine deaminase): IEP PMID:1689629; IEP PMID:1818842 | disease progression, IEP PMID:27300446
- IL10 (interleukin 10): ISO PMID:30695099
- MMP2 (matrix metallopeptidase 2): IEP PMID:17611666
- MMP9 (matrix metallopeptidase 9): IEP PMID:17611666
